PI3k??inhibitor 1
Homo sapiens, Probes & Drugs

Targets (4):
- PIK3CB (phosphatidylinositol-4,5-bisphosphate 3-kinase catalytic subunit beta): biochemical pActivity 6.1
- PIK3CA (phosphatidylinositol-4,5-bisphosphate 3-kinase catalytic subunit alpha): biochemical pActivity 5.9
- PIK3CD (phosphatidylinositol-4,5-bisphosphate 3-kinase catalytic subunit delta): biochemical pActivity 8.41; cellular pActivity 7.4
- PIK3CG (phosphatidylinositol-4,5-bisphosphate 3-kinase catalytic subunit gamma): biochemical pActivity 5.8
